mitochondrial tRNA wobble uridine modification
Arabidopsis thaliana, Gene Ontology annotations

The process in which a uridine in position 34 of a mitochondrial tRNA is post-transcriptionally modified.

Identifier: GO:0070899
Parent terms: is a tRNA wobble uridine modification; is a mitochondrial tRNA modification
Aspect: biological process
Evidence codes: IEA electronic annotation

Genes annotated directly (1):
- AT2G13440 (glucose-inhibited division family A protein): involved in, IEA
